Organism: Homo sapiens
Source: Harmonizome dataset Pathway Commons Protein-Protein Interactions
Set type: interacting protein
Association: protein-protein associations from low-throughput or high-throughput protein-protein interaction data
Measurement: association by data aggregation

Genes (272):
GRB7 RPUSD4 MRPL9 EIF3L PHB1 ALDH1B1 ALDH18A1 ATP5MG YME1L1 TOP1 ATP5F1B MRPS26 STOML2 NIPSNAP1 MRPS18B PUS1 GAK ACADVL AHCY SUPV3L1 EIF3K MCL1 NDUFS2 TUFM HSPD1
SHMT2 VDAC3 TEFM ANXA7 MRPL32 EIF3B POLE3 YARS2 MRPL4 MRPS31 MRM1 HDHD5 MRPL50 SARS2 AARS2 VARS2 LETM1 PRDX5 MRPL20 ALMS1 MRPS24 PRORP LONP1 VBP1 MRPS2
HADHA MRPS15 MRPL28 ERLIN2 TFAM PMPCB GOLGA1 SLC25A11 MRPS17 MMUT FOXC1 NDUFS3 ERAL1 PCCB MRPL24 MRPL37 ATP5PD MOV10 SLC25A3 NDUFV1 PUSL1 MRPS22 HERC2 ETFA PNPT1
EIF3A TRIM23 ME2 MRPL17 FARS2 GRSF1 UQCRC2 AP2M1 SLC25A1 THNSL1 GLDC PRTFDC1 NDUFS8 SLC25A12 HSPA1B SFXN1 ALDH1L2 SLC25A5 MRPL14 MRPS21 ARHGEF12 LIMD1 IMMT MRPL40 ATAD3A
NDUFS1 ISCA1 NOA1 MCCC2 SLC25A18 PRDX4 MRPL1 MSH2 TMLHE PDK3 ATP5F1C PARP4 MRPS30 PHB2 DLD GADD45GIP1 MRPS28 MRPS9 MRPS27 MRPL49 MRPL19 MRPL2 MALSU1 UBC ZNRD2
POLRMT MRPL48 FASTKD1 MTG1 GLUD1 MTIF2 CHCHD1 ATAD3B SMN2 RCC1L ANAPC1 DOHH UQCRFS1 TK1 NME4 DHX30 TNRC6B SARS1 MRPS11 MRPL47 VDAC1 OAT AFG3L2 MRPL21 FASTKD2
EIF3C IGF2BP2 PTCD1 NGRN HARS2 MRPL46 NDUFA13 PTCD3 OSBPL6 C1QBP UQCRC1 MRPS6 MRPL12 TARS2 ECH1 OXA1L SUCLA2 AIFM1 LRPPRC MRPL43 DAP3 MRPL22 PMPCA MRPS14 PYCR2
TIMM21 TKFC TRMT10C CDKN1A ALDH2 MRPS7 MRPS25 MCU MRPL18 CLPX MRRF POLE4 EIF3M MRPS18A MRPS34 HSPA9 EPPK1 TFB1M ATP5PB MCAT MRM3 MRPS35 METTL17 CPT2 GTPBP10
TRUB2 TRPS1 ATP5F1A RBFA SORD MRPL13 PGAM5 TWNK SSBP1 MRPL11 SLIRP AASS NUDT21 EIF3E SLC25A6 MRPL39 EML3 SLC25A4 MRPL54 HNRNPDL PUM2 AGK OSBPL3 RPUSD3 DNAJA3
DDX28 GEMIN4 MRPL41 MMAB KARS1 ABCB7 UBR4 MRPL3 HK1 ECI1 EIF3F GRPEL1 MRPL10 ACAD9 MRPL15 SLC25A10 MRPS16 FKBP4 POLE RARS2 NDUFA9 COX4I1 SLC25A13 MRPL27 RCC1
MRPL51 NFAT5 MTPAP PARS2 MRPS10 MRPL55 NFU1 COQ8A NDUFAF3 MTRES1 DBT ACOT9 MRPS23 NSUN4 MRPS5 EIF3D POLDIP2 HSD17B10 MRPL44 MRPL58 SDHA MRPL16

Gene list: FLAD1
flavin adenine dinucleotide synthetase 1. This gene encodes the enzyme that catalyzes adenylation of flavin mononucleotide (FMN) to form flavin adenine dinucleotide (FAD) coenzyme. Alternatively spliced transcript variants encoding distinct isoforms have been observed. [provided by RefSeq, Jul 2008] (NCBI Entrez Gene Database, 80308)
Link: http://www.ncbi.nlm.nih.gov/gene/80308
